# TGFBR1 (transforming growth factor beta receptor 1)

Organism: Homo sapiens
Source: KEA3, PIPs library
Content: binding partners predicted by PIPs

Interacting proteins (120):
- ACAP2 (ArfGAP with coiled-coil, ankyrin repeat and PH domains 2)
- ACTG1 (actin gamma 1)
- ACVR1B (activin A receptor type 1B)
- ACVR2A (activin A receptor type 2A)
- ACVRL1 (activin A receptor like type 1)
- ARHGEF6 (Rac/Cdc42 guanine nucleotide exchange factor 6)
- ARL4D (ARF like GTPase 4D)
- AURKA (aurora kinase A)
- AXIN1 (axin 1)
- BMP5 (bone morphogenetic protein 5)
- BMP6 (bone morphogenetic protein 6)
- BMP8B (bone morphogenetic protein 8b)
- BRCA2 (BRCA2 DNA repair associated)
- CAMK2A (calcium/calmodulin dependent protein kinase II alpha)
- CBL (Cbl proto-oncogene)
- CCN2 (cellular communication network factor 2)
- CCND1 (cyclin D1)
- CDC25A (cell division cycle 25A)
- CDK2 (cyclin dependent kinase 2)
- CDK4 (cyclin dependent kinase 4)
- CHN2 (chimerin 2)
- CIITA (class II major histocompatibility complex transactivator)
- CNN2 (calponin 2)
- CREBBP (CREB binding lysine acetyltransferase)
- CRKL (CRK like proto-oncogene, adaptor protein)
- CSF1R (colony stimulating factor 1 receptor)
- CSK (C-terminal Src kinase)
- CSNK2A1 (casein kinase 2 alpha 1)
- CTNNB1 (catenin beta 1)
- DCN (decorin)
- DOK1 (docking protein 1)
- DUSP13B (dual specificity phosphatase 13B)
- DUSP14 (dual specificity phosphatase 14)
- DUSP21 (dual specificity phosphatase 21)
- DUSP29 (dual specificity phosphatase 29)
- EEA1 (early endosome antigen 1)
- F11R (F11 receptor)
- FADD (Fas associated via death domain)
- FAM43A (family with sequence similarity 43 member A)
- FGD5 (FYVE, RhoGEF and PH domain containing 5)
- FKBP5 (FKBP prolyl isomerase 5)
- FLT1 (fms related receptor tyrosine kinase 1)
- GAB2 (GRB2 associated binding protein 2)
- GNB2 (G protein subunit beta 2)
- HGS (hepatocyte growth factor-regulated tyrosine kinase substrate)
- HIPK2 (homeodomain interacting protein kinase 2)
- HSPG2 (heparan sulfate proteoglycan 2)
- INHBA (inhibin subunit beta A)
- INHBB (inhibin subunit beta B)
- IRAK1 (interleukin 1 receptor associated kinase 1)
- IRF3 (interferon regulatory factor 3)
- JAK2 (Janus kinase 2)
- JUN (Jun proto-oncogene, AP-1 transcription factor subunit)
- JUNB (JunB proto-oncogene, AP-1 transcription factor subunit)
- JUND (JunD proto-oncogene, AP-1 transcription factor subunit)
- KIT (KIT proto-oncogene, receptor tyrosine kinase)
- KLK3 (kallikrein related peptidase 3)
- MAP3K7 (mitogen-activated protein kinase kinase kinase 7)
- MAPK1 (mitogen-activated protein kinase 1)
- MAPK3 (mitogen-activated protein kinase 3)
- MAPK8 (mitogen-activated protein kinase 8)
- MAPK9 (mitogen-activated protein kinase 9)
- MATK (megakaryocyte-associated tyrosine kinase)
- MCM3 (minichromosome maintenance complex component 3)
- NCAM2 (neural cell adhesion molecule 2)
- NEK6 (NIMA related kinase 6)
- NUAK1 (NUAK family kinase 1)
- NUP214 (nucleoporin 214)
- PARD6A (par-6 family cell polarity regulator alpha)
- PDGFRB (platelet derived growth factor receptor beta)
- PPP1R12A (protein phosphatase 1 regulatory subunit 12A)
- PRKCA (protein kinase C alpha)
- PRKCG (protein kinase C gamma)
- PRKCI (protein kinase C iota)
- PRKCZ (protein kinase C zeta)
- PSD (pleckstrin and Sec7 domain containing)
- PZP (PZP alpha-2-macroglobulin like)
- RAB33A (RAB33A, member RAS oncogene family)
- RAB35 (RAB35, member RAS oncogene family)
- RAB38 (RAB38, member RAS oncogene family)
- RAB3A (RAB3A, member RAS oncogene family)
- RAB6C (RAB6C, member RAS oncogene family)
- RAC2 (Rac family small GTPase 2)
- RAN (RAN, member RAS oncogene family)
- RANBP1 (RAN binding protein 1)
- RANBP3 (RAN binding protein 3)
- RBL1 (RB transcriptional corepressor like 1)
- RCC1 (regulator of chromosome condensation 1)
- RHEB (Ras homolog, mTORC1 binding)
- RHOG (ras homolog family member G)
- RIT1 (Ras like without CAAX 1)
- RNASE2 (ribonuclease A family member 2)
- RPS6KA1 (ribosomal protein S6 kinase A1)
- RRAS (RAS related)
- RRAS2 (RAS related 2)
- SF3A1 (splicing factor 3a subunit 1)
- SMAD1 (SMAD family member 1)
- SMAD2 (SMAD family member 2)
- SMAD3 (SMAD family member 3)
- SMAD4 (SMAD family member 4)
- SMAD9 (SMAD family member 9)
- SOCS7 (suppressor of cytokine signaling 7)
- SPARC (secreted protein acidic and cysteine rich)
- SPTBN1 (spectrin beta, non-erythrocytic 1)
- SQSTM1 (sequestosome 1)
- STIP1 (stress induced phosphoprotein 1)
- STK38 (serine/threonine kinase 38)
- STOML2 (stomatin like 2)
- TGFB1 (transforming growth factor beta 1)
- TGFBR2 (transforming growth factor beta receptor 2)
- THBS1 (thrombospondin 1)
- TNIK (TRAF2 and NCK interacting kinase)
- TOB1 (transducer of ERBB2, 1)
- TTN (titin)
- UBA52 (ubiquitin A-52 residue ribosomal protein fusion product 1)
- VAV1 (vav guanine nucleotide exchange factor 1)
- VDR (vitamin D receptor)
- VEGFD (vascular endothelial growth factor D)
- XPO1 (exportin 1)
- YBX1 (Y-box binding protein 1)
